# ZNF177 (zinc finger protein 177)

Organism: Homo sapiens
Source: ChEA3 tissue library, skin
Content: genes co-expressed with the factor in samples of this tissue

Co-expressed genes (300):
CYCSP32, RP11-15B24.3, C1GALT1P1, CTB-52I2.3, RP1-258N20.3, RP11-457D20.2, OSBPL9P1, AC092628.3, RP11-241I20.4, TMA16P2, CH17-124M20.1, RP11-100G15.12, RP11-124D9.1, RP11-157L3.9, AC073465.2, RBM22P12, MTND4LP7, KLF4P1, EXOGP1, OR7E46P, AGAP13P, MTND3P23, CTD-2666L21.1, RP11-758N13.3, RP11-2A1.1,
RPL32P26, AC005154.8, AC006026.9, HNRNPA1P11, MT1DP, OR7E148P, RP11-420K14.6, ABC8-43014700C16.1, AC130709.1, ZNF322P1, RP1-196A12.1, RP11-629O1.4, BRI3BPP1, NDUFB4P8, IL17C, C1GALT1P2, AC138649.1, FAM204BP, CTC-412M14.5, NIFKP9, CYCSP44, AC074338.4, HMGB1P24, CNNM1, PDCL3P5,
DNM1P34, RP11-546M4.1, ZNF559-ZNF177, HELQ, RP11-616K22.1, AC093850.1, RP11-19J5.1, RP11-252I14.2, RP11-532F6.2, AC004840.8, YIPF5, RP11-38G5.3, GTF2IP23, GFM1, RP11-401L13.4, MED13P1, AGAP4, RPL12P18, MATN3, RP11-304F15.5, SP140L, OR7E19P, RP11-525G12.1, ZNF627, SEPTIN7P3,
RPL5P4, RP11-262H14.11, CDK15, AP000580.1, RP11-69H7.4, AC107982.4, RP11-15E1.6, RP11-3K24.2, ABCF2P1, RP11-182I10.1, TEX21P, RP11-248C1.4, SDC4P, RP11-689J19.1, TM4SF20, ERGIC2, OR7E35P, MYL3, AC115617.2, RP11-404P21.9, ZNF34, AGAP12P, RP11-3K24.3, AC003005.4, RP11-369K16.1,
HMSD, LINC01556, STX2, TTC21A, ETV2, ZNF407, RP11-550A18.1, SEPHS1P1, SPATA1, PPIAP33, SPDYE8, EXOC6, RPS3AP9, AC007394.3, RSL24D1P11, QRSL1, ZNF410, RP11-795F19.5, WASF3, ZNF849P, RP11-95P9.1, RP11-8P13.1, SPDYE9, RPL36AP13, CTD-2165H16.3,
ELOCP31, RPL9P7, RP1-37M3.8, TAF1A, SCUBE3, FASLG, DHODH, PEBP1P1, FGF7, HSPA8P20, TERF2, PEBP1P3, PCMTD1P2, HSPE1P3, KCTD9, RP5-837J1.1, IL17RB, VSTM5, SPDYE11, LYRM4, UPRT, RP11-681H10.1, ZBED8L, UBE2NP1, ACTL11P,
CTD-2544L4.1, MSRB3, TTLL13, IGIP, NUFIP1P1, ZC3H10, RP11-203F10.6, SEC24D, SYCP2, MTCO3P29, AC069282.6, RP11-111H13.1, RP11-290H9.2, DYNLL1P1, MFAP2, THRAP3, RPS15P9, RP11-349G13.3, MAGEB10, TIMCCP1, OR7E38P, IFT74, LAMTOR5P1, PLK5, RPSAP76,
OR7E24, CH17-12M21.1, ZNF446, RP11-357G3.1, FRG1JP, RP11-211A18.2, RNF212B, RP11-756A22.7, MEMO1P3, CTD-2370N5.3, SLC39A10, ANKRD36BP1, MTCO1P25, PAK1IP1, RP1-6P5.2, AKR1B1P7, TMIGD2, AC005077.8, PMS2P4, RPL7P19, GAPDHP72, ARHGDIG, GIMD1, SEPTIN7P5, CCDC28A,
IFTAP, ZNF180, UBA52P3, RP11-241J12.3, STEAP1, C12orf71, TMEM208, DPAGT1, CTD-2501B8.1, MTND4P15, CTD-3131K8.1, COX11P1, RP11-52B19.1, MAK16, RPP14, TXNP3, CLIC2, VWCE, BMS1P12, RP11-455B2.9, PHAX, RDH5, SGCB, MANEA, PNMA2,
PCID2, TBC1D24, GAPDHP38, RP11-34P1.1, CEP170P1, RP11-399N22.3, SLC30A7, ECD, RPL7L1P10, SPAG7, ZNF335, CST1, EXOC7P1, RP1-72A23.3, HPX, RP11-792A8.1, TMEM9, LRIT3, RPS3AP44, DPPA2P2, RP11-117N2.2, NLRP8, RP3-347M6.1, DDX41, DEMA1,
FAP, RP1-283E3.4, LYG2, RPL35P8, AC104843.3, TFF2, FNDC7, C6orf163, ZCCHC4, DPH7, RP11-192M23.1, TIMM29, RP11-810O3.2, FAM216A, AC093107.7, TBX18, RPL5P15, CYP20A1, MOCS2, CCDC28B, TLCD2, PCBD2, RPS18P13, ATP8A2P3, CLUL1,
FBXO36P1, KCNE3, SUPT20HL1, RP4-706A16.3, RP3-477M7.5, UBR2, RP11-182N22.7, SLC23A3, LIPT1, OCLM, HSP90AA6P, ARL2BPP10, MTNAP1, CBY3, FRMPD3, AGAP7P, CALU, BEX3, YWHAQP5, CEACAMP8, RP11-745O10.4, RP11-197O8.1, SNX6, CTC-471F3.5, TBXA2R
